Organism: Canis lupus familiaris
Source: Gene Ontology annotations
Aspect: biological process
Evidence codes: IBA biological aspect of ancestor; IEA electronic annotation

Genes annotated directly (1):
- DND1 (DND microRNA-mediated repression inhibitor 1): involved in, IBA; IEA

Further genes annotated to more specific terms (5):
BCDIN3D ELOB STAT3 TENT2 ZC3H10

GO term: negative regulation of miRNA-mediated gene silencing
A process that decreases the rate, frequency, or extent of gene silencing by a microRNA (miRNA).
Identifier: GO:0060965
Synonyms: negative regulation of gene silencing by microRNA; negative regulation of gene silencing by miRNA
Parent terms: is a regulation of miRNA-mediated gene silencing; is a negative regulation of post-transcriptional gene silencing by regulatory ncRNA
Regulates: negatively regulates miRNA-mediated post-transcriptional gene silencing
Child terms with annotated genes: target-directed miRNA degradation (2); negative regulation of miRNA processing (3)
